Relations of Homo sapiens CYP46A1 in curated interaction databases, through Pathway Commons

CYP46A1 interacts with CLK1 (BioGRID) [PMID 26167880]; RIN3 (IntAct/BioGRID) [PMID 25814554]; TRIM55 (BioGRID) [PMID 31391242]; TRIM63 (BioGRID) [PMID 31391242].